# endocytosed protein transport to vacuole

Organism: Candida albicans SC5314
Source: Gene Ontology annotations
Aspect: biological process
Evidence codes: IMP mutant phenotype

The directed movement of proteins imported into a cell by endocytosis to the vacuole.

Genes annotated directly (1):
- VPS21 (Rab family GTPase): acts upstream of or within, IMP PMID:19364843

Identifier: GO:0007038
Synonyms: delivery of endocytosed proteins to the vacuole
Parent terms: is a intracellular protein transport; is a vacuolar transport
